cell cycle
Candida tropicalis MYA-3404, Gene Ontology annotations

The progression of biochemical and morphological phases and events that occur in a cell during successive cell replication or nuclear replication events. Canonically, the cell cycle comprises the replication and segregation of genetic material followed by the division of the cell, but in endocycles or syncytial cells nuclear replication or nuclear division may not be followed by cell division.

Identifier: GO:0007049
Synonyms: cell-division cycle
Parent terms: is a cellular process
Child terms with annotated genes: mitotic cell cycle (50); cell cycle process (62); meiotic cell cycle (1)
Aspect: biological process
Evidence codes: IEA electronic annotation

Genes annotated directly: acts upstream of or within, IEA (13):
- CDC10 (septin)
- CDC11 (septin)
- CDC12 (septin)
- CDC3 (septin)
- CKS1 (cyclin-dependent protein kinase regulatory subunit)
- CSM3 (Csm3p)
- CTRG_00503 (uncharacterized protein)
- GLC7 (type 1 serine/threonine-protein phosphatase catalytic subunit)
- MTW1 (MIND complex subunit)
- SEP7 (septin)
- SPR28 (Spr28p)
- SPR3 (septin)
- TFB3 (TFIIH/NER complex subunit)

Further genes annotated to more specific terms (65):
CCN1, SLA2, CTRG_03964, ASE1, CAC2, TPD3, CTRG_05667, RSR1, DBF2, IPL1, CHT3, NUO1, CDC14, MAD2, TERT, CHS1, HIR1, SMC2, GRR1, DAD2, DLH1, SWI6, CSE4, BUB2, MBP1,
KIP1, MYO5, IQG1, SHP1, RAX2, TEM1, SPA2, CTRG_04857, BNI1, CDC4, MPS1, TEL1, IRS4, SEC15, INP51, SMC1, POL32, YCS4, CDC28, CTRG_02793, NIP100, NDH51, CTRG_05256, CRZ1, PPH21,
RAD54, ESP1, SGS1, INT1, CDC15, SMC4, SGO1, SWE1, GIN4, KIP3, SWI4, CTRG_02518, BUD2, CTF5, NUO2
